X-linked VACTERL association
Xenopus laevis, Alliance of Genome Resources disease annotations

A VACTERL association that has material basis in mutation in the ZIC3 gene on chromosome Xq26.3 or the FANCB gene on chromosome Xp22.2.

Identifier: DOID:0111766
Synonyms: VACTERL/VATER Association with Hydrocephalus; VACTERL association with hydrocephaly; VACTERL association with hydrocephaly, X-linked; VACTERL ASSOCIATION, X-LINKED, WITH OR WITHOUT HYDROCEPHALUS; VACTERL-H; VACTERL-H, X-Linked
Parent terms: is a X-linked recessive disease; is a hydrocephalus; is a VACTERL association; is a Macrocephaly
Evidence codes: IEA electronic annotation

Associated genes (2):
- zic3.L (Zic family member 3 L homeolog): implicated via orthology, IEA based on ZIC3 (Hsa)
- zic3.S (Zic family member 3 S homeolog): implicated via orthology, IEA based on ZIC3 (Hsa)
